Hedgehog ligand biogenesis
Rattus norvegicus, Reactome, Enrichment Map gene sets

Identifier: R-RNO-5358346.1
Note: members projected from human orthologs

Genes (51):
Ubc Psmb5 Gpc5 Os9 Psmc5 Psmc2 Psmd8 Hhat Psma1 Vcp Psmb6 Ubb Dhh Psma6 Psmd12 Psmb1 Psma5 Psmd13 Shh Syvn1 Psmb6l1 Rps27a Psma3 Psmd7 Psmc6
Erlec1 Psmd11 Adrm1 P4hb Psmb4 Sel1l Psmc4 Psma7 Psmd1 Psmd3 Psmb2 Ihh Scube2 Psma4 Psmc1 Derl2 Psmd14 Ubbl1 Notum Psma2 Psmb3 Psmb7 Psmd2 Psmd6 Disp2
Psmc3
